Organism: Homo sapiens
Source: Harmonizome dataset Pathway Commons Protein-Protein Interactions
Set type: interacting protein
Association: protein-protein associations from low-throughput or high-throughput protein-protein interaction data
Measurement: association by data aggregation

Genes (51):
- ACTL6A (actin like 6A)
- BAZ1B (bromodomain adjacent to zinc finger domain 1B)
- BAZ2A (bromodomain adjacent to zinc finger domain 2A)
- BCL11B (BCL11 transcription factor B)
- CBFA2T2 (CBFA2/RUNX1 partner transcriptional co-repressor 2)
- CBFA2T3 (CBFA2/RUNX1 partner transcriptional co-repressor 3)
- CBX1 (chromobox 1)
- CBX3 (chromobox 3)
- CBX8 (chromobox 8)
- CHD3 (chromodomain helicase DNA binding protein 3)
- CHD4 (chromodomain helicase DNA binding protein 4)
- DRG1 (developmentally regulated GTP binding protein 1)
- HDAC1 (histone deacetylase 1)
- HDAC2 (histone deacetylase 2)
- KDM1A (lysine demethylase 1A)
- LDB1 (LIM domain binding 1)
- LMO1 (LIM domain only 1)
- LMO2 (LIM domain only 2)
- MAPK1 (mitogen-activated protein kinase 1)
- MAPK3 (mitogen-activated protein kinase 3)
- MBD3 (methyl-CpG binding domain protein 3)
- NFKB1 (nuclear factor kappa B subunit 1)
- NFKBIA (NFKB inhibitor alpha)
- PBRM1 (polybromo 1)
- RB1 (RB transcriptional corepressor 1)
- RCOR1 (REST corepressor 1)
- RSF1 (remodeling and spacing factor 1)
- RUNX1 (RUNX family transcription factor 1)
- RUNX1T1 (RUNX1 partner transcriptional co-repressor 1)
- RUVBL1 (RuvB like AAA ATPase 1)
- SAP30 (Sin3A associated protein 30)
- SKIL (SKI like proto-oncogene)
- SMAD2 (SMAD family member 2)
- SMAD4 (SMAD family member 4)
- SMARCA2 (SWI/SNF related BAF chromatin remodeling complex subunit ATPase 2)
- SMARCA4 (SWI/SNF related BAF chromatin remodeling complex subunit ATPase 4)
- SMARCA5 (SNF2 related chromatin remodeling ATPase 5)
- SMARCE1 (SWI/SNF related BAF chromatin remodeling complex subunit E1)
- SSBP2 (single stranded DNA binding protein 2)
- SSBP3 (single stranded DNA binding protein 3)
- SSBP4 (single stranded DNA binding protein 4)
- SSRP1 (structure specific recognition protein 1)
- SUPT16H (SPT16 homolog, facilitates chromatin remodeling subunit)
- TAL1 (TAL bHLH transcription factor 1, erythroid differentiation factor)
- TCF12 (transcription factor 12)
- TCF3 (transcription factor 3)
- TCF4 (transcription factor 4)
- TDP1 (tyrosyl-DNA phosphodiesterase 1)
- TRIM33 (tripartite motif containing 33)
- YAF2 (YY1 associated factor 2)
- YEATS4 (YEATS domain containing 4)

Gene set: LYL1
lymphoblastic leukemia associated hematopoiesis regulator 1. This gene represents a basic helix-loop-helix transcription factor. The encoded protein may play roles in blood vessel maturation and hematopoeisis. A translocation between this locus and the T cell receptor beta locus (GeneID 6957) on chromosome 7 has been associated with acute lymphoblastic leukemia. [provided by RefSeq, Sep 2010] (NCBI Entrez Gene Database, 4066)
Link: http://www.ncbi.nlm.nih.gov/gene/4066
